Organism: Homo sapiens
Source: ChEA3 tissue library, urinary
Content: genes co-expressed with the factor in samples of this tissue

Co-expressed genes (300):
AURKA, TPX2, KIF2C, CDCA8, MELK, CDKN3, RACGAP1, MTFR2, UBE2C, KIF4A, KNSTRN, SACK1D, CCNB1, SKA3, PSRC1, HJURP, PLK1, CCNA2, CDCA5, CCNB2, CEP55, SHCBP1, POC1A, KIF20A, NUF2,
DDIAS, GTSE1, CDCA3, UBE2T, RAD51, KPNA2, ARHGAP11A, ZWINT, RUMY1, CENPO, KIFC1, PSMB2, DBF4, RUMY4, HROB, DSCC1, CDCA2, BYSL, LRR1, CDC20, RUMY2, CDK1, PIMREG, CDC25C, DSN1,
C9orf40, BORA, ORC1, HMMR, NCAPG, MYBL2, TACC3, PBK, BIRC5, NCAPG2, TRAF2, RAET1K, PTTG1, ASF1B, TK1, OIP5, KIF18A, POP1, RRM2, LRRC59, ANLN, DDX39A, PLK4, NUSAP1, JPT1,
AC004381.6, DCLRE1B, CIP2A, DPH2, AURKB, PRR11, TRIP13, ERCC6L, DTL, BUB1, NCAPH, FEN1, TUBA1B, RANGAP1, NEIL3, KIF23, CKS1B, SAPCD2, STIL, MAD2L1, TRAIP, NDC80, RUMY3, FOXM1, CCNF,
DEPDC1, TCF19, MRTO4, PKMYT1, ZWILCH, CCT6A, CCDC137, IRAK1, LMNB2, RCC1, KIF11, CDC45, CKAP2, FANCG, RFC4, PPM1G, CSE1L, STIP1, ZNF367, JPT2, LMNB1, RAD54L, EIF3B, ABCF2, CCT5,
CDCA4, CKAP2L, MCM4, DOLPP1, NCAPD2, INCENP, TROAP, TUBB4B, NOLC1, IMPDH1, USP39, POLE3, E2F7, MASTL, RRS1, PSMD3, ATAD3A, RFC2, BUB1B, GPRIN1, RRM1, AIMP2, TTK, ADISSP, NOP2,
MRM2, FARSB, UBE2S, HASPIN, TUBA1C, PCNA, NUP93, SMPD4, NDC1, MRGBP, SLBP, PRPF4, NSUN5, XRCC6, TAF5, PRC1, PSMC3IP, PSMD1, MCM5, EIF5A, BCL2L12, TWNK, MCM6, CDC6, SF3A3,
SAE1, TEDC2, SPDL1, RNASEH2A, PLAAT1, RAD51AP1, RRP9, RUVBL2, CENPI, H2AZ1, PPIA, TCOF1, DTYMK, CKS2, RINT1, CCT3, PPIH, POP7, ECT2, METTL13, BOP1, GINS1, WDR5, THOP1, TSR1,
KIF14, BUB3, TIMM8A, CDKN2C, TUBG1, PAICS, ALYREF, CPOX, ARPC1A, SIGMAR1, C4orf46, MAP6D1, SKA2, NOC2L, E2F1, EFTUD2, CTPS1, PHF5A, ENTR1, GLE1, ARMC6, CHAF1A, CENPQ, POLA2, EME1,
PPIL1, ACTL6A, DKC1, PPAN, RAN, KIF22, NUDT5, PSMC2, UHRF1, AATF, NUP62, TTC4, VARS1, RHOQP1, SAAL1, DNMT1, MRPL37, RFC5, DNAJC9, TIMELESS, KARS1, EIF4G1, HNRNPCP1, PRIM1, RPP40,
MCM7, SMC2, CEP85, CTU2, RAE1, CCT8, PAQR4, PA2G4, TFDP1, GINS2, PPP2R5D, NSUN2, CNOT9, ZNF887P, PES1, GAPDH, NUP188, SSRP1, CAD, MCM10, CCT4, COLGALT1, C18orf54, ILF2, PIGW,
THOC3, WDR46, ORC5, GTPBP4, ATP5MC1P4, CLP1, LIN9, SMC4, SNRPC, VKORC1L1, HAT1, DLGAP5, TARS1, LRRC42, CDCA7, SPAG5, EIF3I, OTX1, MCMBP, KCTD5, SNRPA, PSMD2, GMNN, NSDHL, DDX31

Transcription factor: CENPA (centromere protein A)
